GO term: negative regulation of phosphate transmembrane transport
Species: Pseudomonas aeruginosa PAO1
Database: Gene Ontology annotations
Description: Any process that stops, prevents, or reduces the frequency, rate or extent of phosphate transmembrane transport.
Identifier: GO:2000186
Synonyms: negative regulation of phosphate membrane transport
Parent terms: is a negative regulation of transmembrane transport; is a regulation of phosphate transmembrane transport
Regulates: negatively regulates phosphate ion transmembrane transport
Aspect: biological process
Evidence codes: IBA biological aspect of ancestor; ISS sequence or structural similarity

Genes annotated directly (1):
- phoU (phosphate uptake regulatory protein PhoU): involved in, ISS; IBA
